MP_THIN_UTERUS
Mus musculus, MSigDB 2026.2.Mm, Mammalian Phenotype Ontology

reduced thickness or depth of the female muscular organ of gestation

Exact source: MP:0009081

Members (9):
- Acvr2a (activin receptor IIA)
- Cftr (CF transmembrane conductance regulator)
- Crtc1 (CREB regulated transcription coactivator 1)
- Fshr (follicle stimulating hormone receptor)
- Gnrhr (gonadotropin releasing hormone receptor)
- Lhcgr (luteinizing hormone/choriogonadotropin receptor)
- Npc1 (NPC intracellular cholesterol transporter 1)
- Sirt1 (sirtuin 1)
- Wnt7a (WNT family member 7A)
